Organism: Homo sapiens
Source: DGIdb

Targets (7):
- CHRNA2 (cholinergic receptor nicotinic alpha 2 subunit): TTD
- CHRNA1 (cholinergic receptor nicotinic alpha 1 subunit): inhibitor; ChEMBL
- CHRNE (cholinergic receptor nicotinic epsilon subunit): inhibitor; ChEMBL
- CHRNG (cholinergic receptor nicotinic gamma subunit): inhibitor; ChEMBL
- CHRND (cholinergic receptor nicotinic delta subunit): inhibitor; ChEMBL
- ABCB1 (ATP binding cassette subfamily B member 1): PharmGKB
- CHRNB1 (cholinergic receptor nicotinic beta 1 subunit): inhibitor; ChEMBL

Compound: VECURONIUM BROMIDE
